Organism: Xenopus laevis
Source: Gene Ontology annotations
Aspect: biological process
Evidence codes: ISS sequence or structural similarity

Genes annotated directly (1):
- furin.S (furin, paired basic amino acid cleaving enzyme S homeolog): acts upstream of or within, ISS

GO term: cytokine precursor processing
The cleavage of a peptide bond in a precursor form of a cytokine, resulting in the mature (active) form of the cytokine.
Identifier: GO:0140447
Parent terms: is a signaling receptor ligand precursor processing; part of cytokine production
